CEREBROFACIAL ARTERIOVENOUS METAMERIC SYNDROME
Rattus norvegicus, Rat Genome Database disease ontology annotations

This is a group of rare arteriovenous malformations characterized by unilateral vascular malformations in a metameric distribution involving the craniofacial region. Subtypes differ according to the distribution of lesions.

Identifier: DOID:9002640
Synonyms: CAMS
Parent terms: is a arteriovenous malformations of the brain; is a syndrome
Evidence codes: ISO sequence orthology

Genes annotated directly (1):
- Gna14 (G protein subunit alpha 14): ISO from ClinVar
